Disease: Benign Familial Neonatal Seizures, 2
Species: Rattus norvegicus
Database: Rat Genome Database disease ontology annotations
Identifier: DOID:9003109
Synonyms: benign familial neonatal convulsions, 2; benign neonatal epilepsy, 2; BFNC2; BFNS2; KCNQ3-related condition; KCNQ3-RELATED DISORDERS
Parent terms: is a benign neonatal seizures; is a benign familial neonatal epilepsy
Evidence codes: ISO sequence orthology

Genes annotated directly (2):
- Kcnq2 (potassium voltage-gated channel subfamily Q member 2): ISO from ClinVar PMID:12742592
- Kcnq3 (potassium voltage-gated channel subfamily Q member 3): ISO from OMIM; ISO from ClinVar PMID:10852552; ISO PMID:10852552; 1 more
